# DNA damage response, signal transduction resulting in transcription

Organism: Xenopus laevis
Source: Gene Ontology annotations
Aspect: biological process
Evidence codes: ISS sequence or structural similarity

A cascade of processes initiated in response to the detection of DNA damage, and resulting in the induction of transcription.

Genes annotated directly (1):
- mad2l2.S (mitotic arrest deficient 2 like 2 S homeolog): acts upstream of or within, ISS

Identifier: GO:0042772
Parent terms: is a signal transduction in response to DNA damage
